Transcription factor: ZNF415 (zinc finger protein 415)
Species: Homo sapiens
Database: ChEA3 tissue library, osteoblast
Content: genes co-expressed with the factor in samples of this tissue

Co-expressed genes (300):
LRRC37A3, ZNF605, ABCA2, CCPG1, ZNF528, SERINC1, RP11-49C9.2, IDS, NBPF12, PLA2G12A, PTPRM, GOLGA8N, ZNF320, ZNF577, ITM2B, KIAA1671, STX7, NFAT5, ZNF117, ZFP2, ZNF404, CMAHP, PRMT2, ZNF846, SLC46A3,
ZNF610, DCAF5, ACAD11, PREPL, TTC13, ATP6V0A1, SH3YL1, RNF146, ZMAT3, PPIP5K1, IQSEC1, SERINC3, RRAGB, NALCN, GLRB, AF011889.5, ZNF10, KIF3A, SARAF, RRM2B, TSPAN3, ZNF677, ZNF83, KCTD7, ZNF84,
ITFG1, CYP2E1, EGR2, PRRG1, ABCA4, GALNT11, GPR137B, CTD-2331H12.5, CTBS, ARHGEF37, FRY, ZNF135, FAM231D, TCAF1, RP4-800G7.2, ARID4A, ZNF224, PLXDC2, ZNF248, ZMYM6, RNF11, ZFC3H1, MT-ND6, WDR26, PCYOX1,
ANKRD42, ZNF329, ATOSA, RNPC3, BTBD19, GLS, HEXA, COPZ2, PTPN21, PDCD6IP, CEP126, SEL1L, SPIN3, ZNF600, ZNF432, TMEM47, FUCA1, KLHL27, SIPA1L1, CPQ, FAM13B, RNF170, ATP6AP2, FANK1, ZSCAN18,
MYO6, ZFP90, TRIM66, PKD2, MZF1, MT-ND5, ZNF875, NME5, ACOX2, ERICH2, SH3BP5, GOLGA8M, TRPC1, ZNF337, RP11-1212A22.4, PLBD2, NFE2L1, EFHD1, ZNF251, CLCC1, PPFIBP2, CSAD, NT5C2, GPC4, CLN8,
RNF103, PLEKHH2, ZNF540, ARVCF, ERV3-1, KCTD16, MAST3, ZNF841, NDFIP2, ADCY6, MAN2B2, MARF1, SAXO4, PCDHGA4, CDC16, RTN4, COL8A2, ITGBL1, FAM8A1, RMDN2, CCDC191, POLI, DRC11, VAMP4, VPS13A,
MMAA, CRMP1, GOLGB1, ADPRH, ITGA11, FAM219B, IFITM10, TMEM59, PAPPA2, CFAP70, RABL2A, NCSTN, TBC1D20, SDAD1P1, SUMF1, RP11-927P21.5, DORIP1, FRG1BP, GOLGA6L5P, LYRM9, RCOR3, HEATR5A, KLC1, LUM, GRAMD2B,
ALDH5A1, ETFDH, ZFP28, CLIP1, SOS1, RP11-295K3.1, VPS41, NRBF2, SUPT7L, ITGB5, TPD52L1, ANKRD6, KLHDC1, GS1-124K5.10, RP13-104F24.1, SPTBN4, ATP10D, SERPINI1, ZNF160, SLC35B3, DNAJB9, CLDN12, MAN2A2, RNF141, CTIF,
MOSPD2, EZH1, FSCN2, PSEN1, PCDHB14, PPIC, ZNF449, RALGAPB, HGSNAT, TTC14, PJVK, LMF1, EPDR1, DMTF1, ZNF578, CHPF, POLN, ARHGEF10, GFPT1, HSPA12A, PAFAH2, TTLL3, CLCN3, PHKB, MYO1D,
CTSO, SCN9A, ZNF23, HERC2P2, WNK1, PIGG, FYRD1, AMACR, ZKSCAN1, DMGDH, RAB2B, SCAND2P, BTRC, SIDT2, RNF6, MEF2A, MT-ND4L, SKAP2, CEACAM19, ZNF667, ATP11B, ANGPTL1, SAMD9L, EXOC6B, NCOA3,
GOLGA8J, GOLM2, AKTIP, NDFIP1, INTS3, CEPT1, COLGALT2, NHLRC3, CTD-2623N2.3, NLRP10, AGAP6, PLXNA3, FCHSD2, TMPRSS9, LMBRD2, IFNAR1, FEZ1, ZNF514, NRBP2, LMLN, OR10A6, TMEM127, EXD2, SEMA3C, THBS3,
SPIRE1, KIAA0753, TTC21A, CTD-3199J23.6, ZNF334, UBE2Q2P1, BBS2, QRICH2, C2orf66, INSIG2, ZNF461, RP11-274B21.4, AL513122.1, ZNF559-ZNF177, ADO, OGT, ZNF470, ZFP3, GPR135, JAKMIP3, ARL6IP5, TOM1L2, KRT8P26, GCC2, RP11-949J7.8
